Organism: Homo sapiens
Source: Harmonizome dataset CORUM Protein Complexes
Set type: protein complex
Association: protein-protein complex associations from curated complexes
Measurement: association by literature curation

Genes (11):
- COPS2 (COP9 signalosome subunit 2)
- COPS3 (COP9 signalosome subunit 3)
- COPS4 (COP9 signalosome subunit 4)
- COPS5 (COP9 signalosome subunit 5)
- COPS6 (COP9 signalosome subunit 6)
- COPS8 (COP9 signalosome subunit 8)
- CUL4A (cullin 4A)
- DDB1 (damage specific DNA binding protein 1)
- DDB2 (damage specific DNA binding protein 2)
- GPS1 (G protein pathway suppressor 1)
- RBX1 (ring-box 1)

Set: DDB2 complex
Link: http://mips.helmholtz-muenchen.de/genre/proj/corum/complexdetails.html?id=726
